Organism: Homo sapiens
Source: miEAA, NPInter mature

microRNAs (1):
hsa-miR-3167

microRNA set: NONHSAG047159
